DAPK3 (death associated protein kinase 3)
Homo sapiens, KEA3, STRING.bind library

Content: physical partners from STRING

Interacting proteins (7):
- PAWR (pro-apoptotic WT1 regulator)
- AR (androgen receptor)
- MET (MET proto-oncogene, receptor tyrosine kinase)
- AATF (apoptosis antagonizing transcription factor)
- DAPK2 (death associated protein kinase 2)
- DAPK1 (death associated protein kinase 1)
- UNC5B (unc-5 netrin receptor B)
